# HYPERALPHALIPOPROTEINEMIA 1

Organism: Homo sapiens
Source: DisGeNET, all sources
Class: Disease or Syndrome

Score 0.3 or more (1):
CETP

Score below 0.1, mostly text-mined (8):
- APOA1 (apolipoprotein A1)
- APOA2 (apolipoprotein A2)
- APOA4 (apolipoprotein A4)
- APOB (apolipoprotein B)
- APOE (apolipoprotein E)
- PLTP (phospholipid transfer protein)
- NAT10 (N-acetyltransferase 10)
- LPAL2 (lipoprotein(a) like 2 (pseudogene))

UMLS: C3149462
